Organism: Xenopus tropicalis
Source: Xenbase phenotype annotations

Genes whose perturbation gives this phenotype (2):
- traf7 (TNF receptor associated factor 7): morpholino injection PMID:37043537; CRISPR PMID:37043537
- traf1 (TNF receptor associated factor 1): mRNA injection PMID:37043537

Phenotype: edematous heart
Abnormal accumulation of fluid in heart.
Identifier: XPO:0141592
Synonyms: edema in heart; oedema in heart
